# TEAD4 (TEA domain transcription factor 4) (part 8 of 8)

Organism: Homo sapiens
Source: GTRD 20.06
Method: at least one ChIP-seq meta-cluster of the factor in the promoter, -1000 to +100 bp from the transcription start site

Bound genes, continued:
SPEN, SPESP1, SPG11, SPG21, SPHK1, SPHK2, SPI1, SPIB, SPICE1, SPICP4, SPIDR, SPIN1, SPIN2A, SPIN2B, SPIN4, SPINDOC, SPINK13, SPINK4, SPINK7, SPINK9, SPINT2, SPIRE1, SPIRE2, SPMAP1, SPMIP4,
SPMIP6, SPMIP8, SPNS1, SPNS2, SPNS3, SPO11, SPOCD1, SPOCK1, SPOCK3, SPON2, SPOP, SPOPL, SPOUT1, SPP1, SPPL2A, SPPL2B, SPPL3, SPRED1, SPRED2, SPRED3, SPRING1, SPRR2D, SPRTN, SPRY1, SPRY2,
SPRY4, SPRYD3, SPRYD4, SPRYD7, SPSB1, SPSB3, SPTA1, SPTAN1, SPTB, SPTBN1, SPTBN2, SPTBN4, SPTBN5, SPTLC1P1, SPTLC2, SPTLC3, SPTSSA, SPTSSB, SPTY2D1, SPX, SQLE, SQLE-DT, SQOR, SQSTM1, SRA1,
SRARP, SRBD1, SRC, SRCAP, SRCAP-AS1, SRCIN1, SRD5A3, SRD5A3-AS1, SREBF1, SREBF2, SREK1, SREK1IP1, SRF, SRFBP1, SRGAP1, SRGAP2, SRGAP2B, SRGAP2C, SRGAP3, SRGAP3-AS2, SRGN, SRI, SRM, SRP14, SRP14-DT,
SRP19, SRP54, SRP68, SRP72, SRP72P1, SRP72P2, SRP9, SRPK1, SRPK2, SRPRA, SRPRB, SRPX2, SRR, SRRD, SRRM1, SRRM2, SRRM2-AS1, SRRM3, SRRM5, SRRT, SRSF1, SRSF10, SRSF11, SRSF2, SRSF3,
SRSF4, SRSF5, SRSF6, SRSF7, SRSF8, SRSF9, SRXN1, SS18, SS18L1, SS18L2, SSB, SSBP1, SSBP2, SSBP3, SSBP4, SSC4D, SSC5D, SSH1, SSH2, SSH3, SSMEM1, SSNA1, SSPN, SSPN-AS1, SSPOP,
SSR1, SSR1P2, SSR2, SSR3, SSR4, SSR4P1, SSRP1, SST, SSTR1, SSTR5, SSTR5-AS1, SSU72, SSU72-AS1, SSUH2, SSX2IP, ST13, ST13P4, ST18, ST20, ST20-MTHFS, ST3GAL1, ST3GAL2, ST3GAL3, ST3GAL4, ST3GAL5,
ST3GAL6, ST6GAL1, ST6GAL2, ST6GALNAC1, ST6GALNAC2, ST6GALNAC3, ST6GALNAC4, ST6GALNAC4P1, ST6GALNAC6, ST7-AS1, ST7-OT4, ST7L, ST8SIA1, ST8SIA5, STAB1, STAB2, STAC, STAG1, STAG1-DT, STAG2, STAG3, STAG3L3, STAG3L4, STAG3L5P, STAM,
STAM-DT, STAM2, STAMBP, STAMBPL1, STAP2, STARD10, STARD13, STARD13-AS, STARD3, STARD3NL, STARD4, STARD4-AS1, STARD5, STARD6, STARD7, STARD8, STARD9, STAT1, STAT2, STAT3, STAT4, STAT4-AS1, STAT5A, STAT5B, STAT6,
STAU1, STAU2, STAU2-AS1, STC1, STC2, STEAP1, STEAP2, STEAP2-AS1, STEAP3, STEAP4, STEEP1, STIL, STIM1, STIM1-AS1, STIM2, STIM2-AS1, STIMATE, STIMATE-MUSTN1, STING1, STIP1, STK10, STK11, STK11IP, STK16, STK17A,
STK17B, STK24, STK25, STK26, STK3, STK32B, STK32C, STK33, STK35, STK36, STK38, STK38L, STK4, STK4-DT, STK40, STKLD1, STMN1, STMN2, STMN3, STMND1, STMP1, STN1, STOM, STOML1, STOML2,
STON1-GTF2A1L, STON2, STOX1, STOX2, STPG1, STPG3-AS1, STPG4, STRA6, STRADA, STRADB, STRAP, STRBP, STRC, STRIP1, STRIP2, STRN, STRN3, STRN4, STS, STT3A, STT3A-AS1, STT3B, STUB1, STUM, STX10,
STX11, STX12, STX16, STX16-NPEPL1, STX17, STX18, STX18-AS1, STX19, STX1A, STX1B, STX2, STX3, STX4, STX5, STX5-DT, STX6, STX7, STX8, STXBP1, STXBP2, STXBP3, STXBP4, STXBP5-AS1, STXBP5L, STXBP6,
STYK1, STYX, STYXL1, SUB1, SUCLA2, SUCLA2-AS1, SUCLG1, SUCLG2, SUCLG2-DT, SUCNR1, SUCO, SUDS3, SUFU, SUGCT, SUGCT-AS1, SUGP1, SUGP2, SUGT1, SUGT1-DT, SUGT1P1, SUGT1P3, SUGT1P4-STRA6LP, SUGT1P4-STRA6LP-CCDC180, SULF1, SULF2,
SULT1A1, SULT1A2, SULT1B1, SULT1C2, SULT1C4, SULT1E1, SULT2A1, SULT2B1, SULT4A1, SULT6B1, SUMF2, SUMO1, SUMO2, SUMO2P12, SUMO3, SUN1, SUN2, SUN3, SUOX, SUPT16H, SUPT20H, SUPT3H, SUPT4H1, SUPT5H, SUPT6H,
SUPT7L, SURF1, SURF2, SURF4, SURF6, SUSD1, SUSD2, SUSD3, SUSD4, SUSD6, SUV39H1, SUV39H2, SUZ12, SV2A, SV2C, SVBP, SVEP1, SVIL, SVIL-AS1, SVIP, SVOP, SVOPL, SWAP70, SWI5, SWT1,
SYAP1, SYBU, SYCE2, SYCE3, SYCP2, SYCP2L, SYDE1, SYDE2, SYF2, SYK, SYMPK, SYN1, SYNC, SYNCRIP, SYNDIG1, SYNDIG1L, SYNE1, SYNE2, SYNE3, SYNE3-AS1, SYNE4, SYNGAP1, SYNGR2, SYNGR3, SYNGR4,
SYNJ1, SYNJ2, SYNJ2BP, SYNJ2BP-COX16, SYNM, SYNPO, SYNPO2, SYNPO2L-AS1, SYNPR, SYNRG, SYP, SYPL1, SYPL1P2, SYS1, SYS1-DBNDD2, SYT1, SYT10, SYT11, SYT12, SYT14, SYT17, SYT4, SYT5, SYT6, SYT7,
SYT8, SYT9-AS1, SYTL1, SYTL2, SYTL5, SYVN1, SZRD1, SZT2, TAAR5, TAB1, TAB2, TAB3, TAC1, TACC1, TACC2, TACC3, TACO1, TACR1, TACR1-AS1, TADA1, TADA2A, TADA3, TAF1, TAF10, TAF11,
TAF12, TAF13, TAF13P2, TAF15, TAF1A, TAF1A-AS1, TAF1B, TAF1C, TAF1D, TAF3, TAF4, TAF4B, TAF5, TAF5L, TAF6, TAF6L, TAF7, TAF8, TAF9, TAF9B, TAFA2, TAFA4, TAFA5, TAFAZZIN, TAGAP-AS1,
TAGLN, TAGLN2, TAL1, TAL2, TALDO1, TAMALIN, TAMM41, TANC1, TANC2, TANGO2, TANGO6, TANK, TAOK1, TAOK2, TAOK3, TAP1, TAP2, TAPBPL, TAPT1, TAPT1-AS1, TARBP1, TARBP2, TARDBP, TARDBPP2, TARID,
TARS1, TARS2, TARS3, TAS1R1, TASOR, TASOR2, TASP1, TAT, TAT-AS1, TATDN1, TATDN2, TATDN3, TAX1BP1, TAX1BP1-AS1, TAX1BP3, TBC1D1, TBC1D10A, TBC1D10B, TBC1D12, TBC1D13, TBC1D14, TBC1D15, TBC1D16, TBC1D17, TBC1D19,
TBC1D2, TBC1D20, TBC1D21, TBC1D22A, TBC1D22B, TBC1D23, TBC1D24, TBC1D25, TBC1D26, TBC1D28, TBC1D2B, TBC1D30, TBC1D31, TBC1D32, TBC1D3P1-DHX40P1, TBC1D4, TBC1D5, TBC1D8, TBC1D8-AS1, TBC1D9, TBC1D9B, TBCA, TBCB, TBCC, TBCCD1,
TBCD, TBCEL, TBKBP1, TBL1X, TBL1XR1, TBL2, TBL3, TBP, TBPL1, TBPL2, TBR1, TBX1, TBX10, TBX15, TBX18, TBX19, TBX2, TBX22, TBX3, TBX4, TBX6, TBXA2R, TBXAS1, TC2N, TCAF1,
TCAIM, TCAM1P, TCAP, TCEA1, TCEA2, TCEA3, TCEAL4, TCEAL8, TCEANC, TCEANC2, TCERG1, TCERG1L, TCF12, TCF19, TCF20, TCF21, TCF24, TCF25, TCF3, TCF4, TCF4-AS1, TCF7, TCF7L1, TCF7L1-IT1, TCF7L2,
TCFL5, TCHHL1, TCHP, TCIM, TCIRG1, TCN1, TCN2, TCOF1, TCP1, TCP11, TCP11L1, TCP11L2, TCTA, TCTN1, TCTN2, TCTN3, TDG, TDH, TDH-AS1, TDP1, TDP2, TDRD10, TDRD12, TDRD3, TDRD5,
TDRD7, TDRD9, TDRG1, TDRKH, TDRKH-AS1, TDRP, TEAD1, TEAD2, TEAD3, TEAD4, TEC, TECPR1, TECPR2, TECR, TEDC1, TEDC2, TEF, TEFM, TEK, TEKT1, TEKT2, TEKT3, TEKTL1, TELO2, Telomerase-vert,
TEN1, TEN1-CDK3, TENM2, TENM3, TENM4, TENM4-AS1, TENT2, TENT4A, TENT4B, TENT5A, TENT5B, TENT5C, TENT5D, TEP1, TEPSIN, TERC, TERF1, TERF2, TERT, TES, TESK1, TESK2, TESMIN, TET1, TEX10,
TEX12, TEX14, TEX14BP, TEX15, TEX2, TEX22, TEX26-AS2, TEX261, TEX264, TEX30, TEX38, TEX41, TEX48, TEX54, TEX9, TF, TFAM, TFAP2A, TFAP2C, TFAP2E-AS1, TFAP4, TFB2M, TFCP2, TFDP1, TFDP2,
TFE3, TFEB, TFEC, TFF1, TFF3, TFG, TFIP11, TFIP11-DT, TFPI, TFPI2, TFPT, TFR2, TFRC, TGFA, TGFB1, TGFB2, TGFB3, TGFBI, TGFBR1, TGFBR2, TGFBR3L, TGFBRAP1, TGIF1, TGIF2, TGILR,
TGM1, TGM2, TGM4, TGM6, TGM7, TGOLN2, TGS1, TH2LCRR, THADA, THAP1, THAP10, THAP11, THAP12, THAP12P3, THAP2, THAP3, THAP4, THAP5, THAP6, THAP7, THAP7-AS1, THAP8, THAP9, THAP9-AS1, THBS1,
THBS2, THBS3, THBS3-AS1, THBS4, THBS4-AS1, THEM4, THEM6, THEMIS, THG1L, THNSL1, THNSL2, THOC1, THOC2, THOC3, THOC5, THOC6, THOC7, THOC7-AS1, THOP1, THRAP3, THRB, THSD1, THSD4, THSD7A, THSD7B,
THTPA, THUMPD1, THUMPD2, THUMPD3, THUMPD3-AS1, THY1, TIA1, TIAL1, TIAM1, TIAM1-AS1, TIAM2, TICAM1, TICAM2, TICRR, TIFA, TIFAB, TIGAR, TIGD1, TIGD2, TIGD3, TIGD4, TIGD6, TIGD7, TIGIT, TILRLS,
TIMCC, TIMM10, TIMM10B, TIMM13, TIMM17A, TIMM21, TIMM22, TIMM23, TIMM23B, TIMM29, TIMM44, TIMM50, TIMM8B, TIMM9, TIMMDC1, TIMP1, TIMP4, TINAGL1, TINCR, TINF2, TIPARP, TIPE1, TIPE3, TIPIN, TIPRL,
TIRAP, TIRAP-AS1, TJAP1, TJP1, TJP2, TJP3, TK1, TK2, TKFC, TKT, TKTL1, TLCD1, TLCD2, TLCD3A, TLCD3B, TLCD4, TLCD4-RWDD3, TLCD5, TLDC2, TLE1, TLE1-DT, TLE2, TLE3, TLE4, TLE5,
TLE6, TLK1, TLK2, TLL1, TLL2, TLN1, TLN2, TLNRD1, TLR1, TLR3, TLR4, TLR5, TLR6, TLR7, TLX2, TM2D1, TM2D2, TM2D3, TM4SF1, TM4SF1-AS1, TM4SF18, TM4SF19, TM4SF19-AS1, TM4SF4, TM6SF1,
TM7SF2, TM7SF3, TM9SF1, TM9SF2, TM9SF3, TM9SF4, TMA16, TMA7, TMA7B, TMBIM1, TMBIM4, TMBIM6, TMC1, TMC2, TMC3, TMC4, TMC5, TMC5-AS1, TMC6, TMC7, TMC8, TMCC1, TMCC1-DT, TMCC2, TMCC3,
TMCO1, TMCO4, TMCO6, TMED1, TMED10, TMED2, TMED3, TMED4, TMED7, TMED7-TICAM2, TMED8, TMED9, TMEFF2, TMEM100, TMEM101, TMEM102, TMEM105, TMEM106A, TMEM106B, TMEM106C, TMEM107, TMEM108, TMEM109-DT, TMEM11, TMEM11-DT,
TMEM115, TMEM116, TMEM117, TMEM119, TMEM120A, TMEM120B, TMEM121, TMEM121B, TMEM123, TMEM123-DT, TMEM125, TMEM126A, TMEM126B, TMEM127, TMEM128, TMEM129, TMEM130, TMEM131, TMEM131L, TMEM132A, TMEM132B, TMEM132C, TMEM132E-DT, TMEM134, TMEM135,
TMEM138, TMEM139, TMEM140, TMEM143, TMEM144, TMEM145, TMEM147, TMEM147-AS1, TMEM14A, TMEM14B, TMEM14B-DT, TMEM14C, TMEM150A, TMEM154, TMEM156, TMEM158, TMEM160, TMEM161A, TMEM161B, TMEM161B-DT, TMEM165, TMEM167A, TMEM167B, TMEM168, TMEM169,
TMEM17, TMEM170A, TMEM170B, TMEM175, TMEM177, TMEM178A, TMEM178B, TMEM179, TMEM179B, TMEM18, TMEM181, TMEM183A, TMEM184A, TMEM184B, TMEM184B-AS1, TMEM185B, TMEM186, TMEM187, TMEM191A, TMEM192, TMEM196, TMEM198, TMEM198B, TMEM200A, TMEM200B,
TMEM201, TMEM204, TMEM205, TMEM207, TMEM208, TMEM209, TMEM212, TMEM213, TMEM214, TMEM215, TMEM216, TMEM217, TMEM218, TMEM219, TMEM222, TMEM223, TMEM225, TMEM229A, TMEM230, TMEM231, TMEM232, TMEM233, TMEM234, TMEM237, TMEM242,
TMEM243, TMEM244, TMEM245, TMEM248, TMEM248P1, TMEM25, TMEM250, TMEM253, TMEM254, TMEM255A, TMEM255B, TMEM256, TMEM258, TMEM259, TMEM260, TMEM263, TMEM263-DT, TMEM266, TMEM267, TMEM268, TMEM272, TMEM273, TMEM278, TMEM30A-DT, TMEM33,
TMEM35B, TMEM37, TMEM38A, TMEM38B, TMEM39A, TMEM39B, TMEM40, TMEM41A, TMEM41B, TMEM42, TMEM43, TMEM44, TMEM45A, TMEM45B, TMEM47, TMEM50A, TMEM50B, TMEM51, TMEM51-AS1, TMEM52B, TMEM54, TMEM59, TMEM59L, TMEM60, TMEM62,
TMEM63A, TMEM63B, TMEM63C, TMEM64, TMEM65, TMEM67, TMEM68, TMEM69, TMEM70, TMEM71, TMEM74, TMEM74B, TMEM79, TMEM80, TMEM82, TMEM86A, TMEM87A, TMEM87B, TMEM88, TMEM8B, TMEM9, TMEM91, TMEM92-AS1, TMEM94, TMEM97,
TMEM98, TMEM9B, TMF1, TMIGD3, TMOD1, TMOD2, TMOD3, TMPO, TMPO-AS1, TMPOP2, TMPPE, TMPRSS11BNL, TMPRSS11CP, TMPRSS11F, TMPRSS12, TMPRSS13, TMPRSS15, TMPRSS3, TMPRSS4, TMPRSS7, TMSB10, TMSB15B, TMSB4X, TMT1A, TMT1B,
TMTC1, TMTC2, TMTC3, TMTC4, TMUB1, TMUB2, TMX1, TMX2, TMX2-CTNND1, TMX3, TMX4, TNC, TNFAIP1, TNFAIP2, TNFAIP3, TNFAIP8, TNFRSF10A, TNFRSF10A-DT, TNFRSF10B, TNFRSF10C, TNFRSF11B, TNFRSF12A, TNFRSF14, TNFRSF19, TNFRSF1A,
TNFRSF21, TNFRSF6B, TNFSF12, TNFSF12-TNFSF13, TNFSF13, TNFSF13B, TNFSF9, TNIK, TNIP1, TNIP2, TNK1, TNK2, TNKS, TNKS2, TNKS2-DT, TNNC1, TNNC2, TNNI3, TNNI3K, TNNT1, TNNT2, TNPO1, TNPO2, TNPO3, TNR,
TNRC18, TNRC6A, TNRC6B, TNRC6C, TNRC6C-AS1, TNS1, TNS2, TNS2-AS1, TNS3, TOB1, TOB1-AS1, TOB2, TOE1, TOGARAM1, TOGARAM2, TOLLIP, TOLLIP-DT, TOM1, TOM1L1, TOM1L2, TOMM20, TOMM20L, TOMM22, TOMM34, TOMM40,
TOMM40L, TOMM5, TOMM6, TOMM7, TOMM70, TONSL, TOP1, TOP1MT, TOP2B, TOP3A, TOP3B, TOP6BL, TOPBP1, TOPORS, TOR1A, TOR1AIP1, TOR1AIP2, TOR1B, TOR2A, TOR3A, TOR4A, TOX, TOX-DT, TOX2, TOX3,
TOX4, TP53, TP53BP2, TP53I11, TP53I13, TP53I3, TP53INP1, TP53INP2, TP53RK, TP53TG1, TP53TG5, TP63, TP73, TPBG, TPCN1, TPCN2, TPD52, TPD52L1, TPD52L2, TPGS1, TPGS2, TPH2, TPI1, TPI1P2, TPK1,
TPM1, TPM2, TPM3, TPM3P9, TPM4, TPMT, TPP1, TPP2, TPPP, TPR, TPRA1, TPRG1, TPRG1L, TPRG1LP1, TPRKB, TPRN, TPST1, TPST2, TPT1, TPT1P5, TPTE2-AS1, TPX2, TRA2A, TRA2B, TRABD,
TRABD-AS1, TRABD2B, TRAC, TRADD, TRAF2, TRAF3, TRAF3IP2, TRAF3IP2-AS1, TRAF4, TRAF6, TRAF7, TRAIP, TRAJ10, TRAJ13, TRAJ14, TRAJ23, TRAJ27, TRAJ3, TRAJ31, TRAJ43, TRAJ50, TRAJ56, TRAJ57, TRAJ7, TRAK1,
TRAK2, TRAM1, TRAM2, TRAM2-AS1, TRANK1, TRAP1, TRAPPC10, TRAPPC11, TRAPPC12, TRAPPC13, TRAPPC14, TRAPPC2, TRAPPC2B, TRAPPC2L, TRAPPC3, TRAPPC4, TRAPPC5, TRAPPC6A, TRAPPC6B, TRAPPC8, TRAPPC9, TRAV10, TRAV12-1, TRAV13-2, TRAV30,
TRAV39, TRAV40, TRAV6, TRBC1, TRBJ2-1, TRBJ2-2, TRBJ2-2P, TRBV12-1, TRBV12-2, TRBV12-3, TRBV12-4, TRBV13, TRBV14, TRBV2, TRBV20-1, TRBV20OR9-2, TRBV30, TRBV4-1, TRBV5-1, TRBV5-4, TRBV6-1, TRBV6-4, TRBV6-5, TRBV6-6, TRBV6-7,
TRBV7-9, TRBV8-1, TRCR1, TRD-AS1, TRDD2, TRDD3, TRDJ1, TRDMT1, TRDV3, TREML1, TREML2, TRERF1, TREX1, TREX2, TRG-AS1, TRGJP, TRGV1, TRGV4, TRGV7, TRGV9, TRHDE, TRIAP1, TRIB1, TRIB2, TRIB3,
TRIL, TRIM10, TRIM11, TRIM11-AS1, TRIM13, TRIM14, TRIM15, TRIM2, TRIM21, TRIM23, TRIM24, TRIM25, TRIM26, TRIM27, TRIM28, TRIM29, TRIM3, TRIM32, TRIM33, TRIM34, TRIM35, TRIM36, TRIM37, TRIM38, TRIM39,
TRIM4, TRIM41, TRIM44, TRIM45, TRIM46, TRIM47, TRIM5, TRIM50, TRIM52, TRIM54, TRIM55, TRIM56, TRIM58, TRIM59, TRIM59-IFT80, TRIM6, TRIM6-TRIM34, TRIM65, TRIM67, TRIM68, TRIM69, TRIM7, TRIM8, TRIM9, TRIML2,
TRIO, TRIOBP, TRIP10, TRIP11, TRIP12, TRIP13, TRIP4, TRIP6, TRIQK, TRIR, TRIT1, TRMO, TRMT1, TRMT10A, TRMT10B, TRMT10C, TRMT11, TRMT112, TRMT13, TRMT1L, TRMT2A, TRMT44, TRMT5, TRMT6, TRMT61A,
TRMT61B, TRMU, TRNAU1AP, TRNP1, TRNT1, TRPC2, TRPC3, TRPC4, TRPC4AP, TRPC6P10, TRPC7, TRPM1, TRPM2, TRPM3, TRPM4, TRPM6, TRPM7, TRPM8, TRPS1, TRPS1-AS1, TRPT1, TRPV2, TRPV3, TRPV6, TRUB1,
TRUB2, TSACC, TSC1, TSC2, TSC22D1, TSC22D1-AS1, TSC22D2, TSC22D3, TSC22D4, TSEN15, TSEN2, TSEN34, TSEN54, TSFM, TSG101, TSGA10, TSGA10IP, TSHR, TSHZ1, TSHZ2, TSHZ3, TSKU, TSKU-AS1, TSLIG2, TSLIG3B,
TSLIG3C, TSLP, TSN, TSNARE1, TSNAX, TSNAX-DISC1, TSNAX-DT, TSNAXIP1, TSPAN1, TSPAN10, TSPAN12, TSPAN13, TSPAN14, TSPAN15, TSPAN18, TSPAN19, TSPAN3, TSPAN31, TSPAN32, TSPAN33, TSPAN4, TSPAN5, TSPAN6, TSPAN7, TSPAN8,
TSPAN9, TSPEAR, TSPEAR-AS1, TSPYL1, TSPYL2, TSPYL4, TSPYL5, TSR2, TSR3, TSSC2, TSSC4, TSSK3, TSSK6, TST, TSTD1, TSTD2, TSTD3, TTBK1, TTBK2, TTC1, TTC12, TTC12-DT, TTC13, TTC14, TTC14-DT,
TTC16, TTC17, TTC19, TTC21A, TTC21B, TTC22, TTC23, TTC23L-AS1, TTC24, TTC27, TTC28, TTC28-AS1, TTC3, TTC31, TTC32, TTC33, TTC36, TTC36-AS1, TTC38, TTC39A, TTC39A-AS1, TTC39B, TTC39C, TTC39C-AS1, TTC4,
TTC41P, TTC5, TTC6, TTC7A, TTC7B, TTC7B-AS1, TTC8, TTC9B, TTC9C, TTF1, TTF2, TTI1, TTI2, TTK, TTL, TTLL1, TTLL11, TTLL11-IT1, TTLL12, TTLL13, TTLL3, TTLL4, TTLL5, TTLL6, TTLL7,
TTLL9, TTN, TTPA, TTPAL, TTR, TTTY14, TTYH1, TUB, TUBA1A, TUBA1B, TUBA1C, TUBA3FP, TUBA3GP, TUBA4A, TUBA4B, TUBB, TUBB2A, TUBB2B, TUBB2BP1, TUBB3, TUBB4B, TUBB6, TUBB8, TUBB8P1, TUBB8P7,
TUBD1, TUBE1, TUBG1, TUBG2, TUBGCP2, TUBGCP3, TUBGCP4, TUBGCP5, TUBGCP6, TUFM, TUFT1, TULP3, TUSC1, TUSC2, TUSC3, TUT1, TUT4, TUT7, TVP23B, TVP23C, TVP23C-CDRT4, TWF1, TWF2, TWF2-DT, TWIST1,
TWNK, TWSG1, TWSG1-DT, TXK, TXLNA, TXLNG, TXN, TXN2, TXNDC11, TXNDC12, TXNDC15, TXNDC16, TXNDC17, TXNDC2, TXNDC9, TXNIP, TXNL1, TXNL1P1, TXNL4A, TXNL4B, TXNRD1, TXNRD1-AS1, TXNRD2, TXNRD3, TYK2,
TYMS, TYRO3, TYRP1, TYSND1, TYW1, TYW1B, TYW2, TYW3, TYW5, TZMP1, U2AF1L4, U2AF2, U2SURP, U2SURP-AS1, U47924.1, U47924.2, U62317.1, U62631.1, U7, U91324.1, U95743.1, UACA, UAP1, UAP1L1, UBA1,
UBA2, UBA3, UBA5, UBA52, UBA6, UBA6-DT, UBA7, UBAC1, UBAC2, UBALD1, UBALD2, UBAP1, UBAP2, UBAP2L, UBASH3A, UBASH3B, UBB, UBC, UBE2A, UBE2B, UBE2C, UBE2CP2, UBE2D1, UBE2D2, UBE2D3,
UBE2D4, UBE2E1, UBE2E2, UBE2E2-DT, UBE2E3, UBE2F, UBE2F-SCLY, UBE2G1, UBE2G2, UBE2H, UBE2I, UBE2J1, UBE2J2, UBE2K, UBE2L3, UBE2L5, UBE2L6, UBE2M, UBE2N, UBE2O, UBE2Q1, UBE2Q2, UBE2Q2P1, UBE2R2, UBE2S,
UBE2T, UBE2V1, UBE2V1P4, UBE2V2, UBE2W, UBE2Z, UBE3A, UBE3B, UBE3C, UBE3D, UBE4A, UBE4B, UBFD1, UBIAD1, UBL4A, UBL7, UBL7-DT, UBLCP1, UBN1, UBN2, UBOX5, UBP1, UBQLN1, UBQLN1-AS1, UBQLN2,
UBQLN4, UBR1, UBR2, UBR3, UBR4, UBR5, UBR7, UBTD1, UBTD2, UBTF, UBXN1, UBXN11, UBXN2A, UBXN2B, UBXN4, UBXN6, UBXN7, UBXN7-AS1, UBXN8, UCA1, UCHL3, UCHL5, UCK1, UCK2, UCKL1,
UCN, UCN2, UCP2, UCP3, UEVLD, UFC1, UFD1, UFD1-AS1, UFL1, UFM1, UFSP1, UFSP2, UGCG, UGDH, UGDH-AS1, UGGT1, UGGT2, UGP2, UGT2A3, UGT2B10, UGT2B15, UGT2B4, UGT2B7, UHRF1, UHRF2,
UIMC1, ULBP1, ULBP2, ULBP3, ULK1, ULK2, ULK3, ULK4, UMAD1, UMODL1, UMODL1-AS1, UMPS, UNC119, UNC119B, UNC13A, UNC13B, UNC13C, UNC13D, UNC45A, UNC50, UNC5A, UNC5B, UNC5B-AS1, UNC5CL, UNC5D,
UNC79, UNC80, UNC93B1, UNG, UNK, UNKL, UNKL-AS1, UPF1, UPF3A, UPF3B, UPK1B, UPK2, UPK3B, UPP1, UPP2, UPRT, UQCC1, UQCC2, UQCC3, UQCC4, UQCC5, UQCC6, UQCR10, UQCR11, UQCRBP2,
UQCRC1, UQCRC2, UQCRFS1-DT, UQCRH, UQCRHL, UQCRQ, URAHP, URB1, URB2, URGCP, URI1, URM1, UROD, UROS, USB1, USE1, USF1, USF2, USF3, USH1C, USH1G, USH2A, USHBP1, USO1, USP1,
USP10, USP11, USP12, USP13, USP14, USP15, USP16, USP18, USP19, USP2, USP2-AS1, USP20, USP21, USP22, USP24, USP25, USP27X, USP27X-DT, USP28, USP3, USP3-AS1, USP30, USP31, USP32, USP33,
USP34, USP34-DT, USP35, USP36, USP37, USP38, USP38-DT, USP39, USP4, USP40, USP42, USP43, USP44, USP45, USP46, USP47, USP48, USP49, USP51, USP53, USP54, USP6NL, USP6NL-AS1, USP7, USP8,
USP9X, USPL1, UST, UTP11, UTP14A, UTP18, UTP23, UTP25, UTP3, UTP4, UTP6, UTRN, UTS2B, UVRAG, UVSSA, UXS1, UXT-AS1, VAC14, VAMP1, VAMP2, VAMP3, VAMP4, VAMP7, VAMP8, VANGL1,
VANGL2, VAPA, VAPB, VARS1, VARS2, VASH1, VASH2, VASN, VASP, VAT1, Vault-3, VAV1, VAV2, VAV3, VAV3-AS1, VAX2, VBP1, VCAM1, VCAN, VCAN-AS1, VCF1, VCF2, VCL, VCP, VCPKMT,
VDAC1, VDAC1P13, VDAC2, VDAC3, VDR, VEGFA, VEPH1, VESTAR, VEZF1, VEZT, VGF, VGLL1, VGLL2, VGLL3, VGLL4, VHL, VILL, VIM, VIM-AS1, VIP, VIPAS39, VIPR1, VIPR2, VIRMA, VIRMA-DT,
VKORC1, VKORC1L1, VLDLR, VLDLR-AS1, VMA12, VMA21, VMA22, VMAC, VMP1, VN2R10P, VNN1, VNN2, VNN3P, VOPP1, VPS11, VPS13A, VPS13A-AS1, VPS13B, VPS13B-DT, VPS13C, VPS13D, VPS16, VPS25, VPS26A, VPS26B,
VPS26C, VPS28, VPS29, VPS33A, VPS33B, VPS33B-DT, VPS35L, VPS36, VPS37A, VPS37B, VPS37C, VPS37D, VPS39, VPS41, VPS45, VPS4A, VPS4B, VPS50, VPS51, VPS52, VPS53, VPS54, VPS72, VPS8, VPS9D1,
VPS9D1-AS1, VRK1, VRK2, VRK3, VRTN, VSIG10, VSIG10L, VSIR, VSNL1, VSTM2A, VSTM5, VSX2, VTA1, VTCN1, VTI1A, VTI1B, VTN, VTRNA1-1, VTRNA1-2, VTRNA1-3, VTRNA2-1, VTRNA2-2P, VWA1, VWA2, VWA3A,
VWA3B, VWA5B2, VWA7, VWA8, VWA8-AS1, VWC2L, VWDE, VXN, WAC, WAPL, WARS1, WARS1P1, WARS2, WARS2-AS1, WAS, WASF1, WASF2, WASF3, WASHC2A, WASHC2C, WASHC2FP, WASHC3, WASHC4, WASHC5, WASHC5-AS1,
WASL, WASL-DT, WBP1, WBP11, WBP2, WBP4, WDCP, WDFY1, WDFY2, WDFY3, WDFY3-AS2, WDHD1, WDPCP, WDR1, WDR11, WDR11-DT, WDR12, WDR13, WDR17, WDR18, WDR19, WDR20, WDR24, WDR25, WDR26,
WDR27, WDR31, WDR33, WDR35, WDR36, WDR37, WDR38, WDR4, WDR41, WDR43, WDR44, WDR45, WDR45B, WDR46, WDR47, WDR48, WDR49, WDR5, WDR53, WDR54, WDR55, WDR59, WDR5B, WDR5B-DT, WDR6,
WDR62, WDR7, WDR7-OT1, WDR70, WDR73, WDR74, WDR75, WDR76, WDR77, WDR81, WDR82, WDR83, WDR83OS, WDR86, WDR86-AS1, WDR89, WDR90, WDR91, WDR93, WDSUB1, WDTC1, WEE1, WEE2-AS1, WEE2P1, WFDC1,
WFDC2, WFDC21P, WHR1, WHRN, WIPF1, WIPF2, WIPF3, WIPI1, WIPI2, WIZ, WLS, WNK1, WNK2, WNK3, WNK4, WNT1, WNT10A, WNT10B, WNT11, WNT16, WNT2B, WNT3, WNT5A, WNT6, WNT7A,
WNT7B, WRAP53, WRAP73, WRN, WRNIP1, WSB1, WSB2, WSCD2, WSPAR, WT1, WTAP, WTIP, WWC1, WWC2, WWC2-AS1, WWC2-AS2, WWOX, WWP1, WWP2, WWTR1, WWTR1-AS1, XAB2, XAGE2, XBP1, XDH,
XIAP, XIRP1, XIRP2, XIST, XK, XKR4, XKR4-AS1, XKR5, XKR7, XKR8, XKR9, XNDC1N, XPC, XPNPEP1, XPNPEP3, XPO1, XPO4, XPO5, XPO6, XPO7, XPOT, XPOTP1, XPR1, XRCC1, XRCC2,
XRCC3, XRCC4, XRCC5, XRCC6, XRN1, XRN2, XRRA1, XTBD1, XXYLT1, XXYLT1-AS1, XXYLT1-AS2, XYLB, XYLT1, XYLT2, YAE1, YAE1-DT, YAF2, YAP1, YAP1-DT, YARS1, YARS2, YBEY, YBX1, YBX1P7, YBX2,
YBX3, YDJC, YEATS2, YEATS4, YES1, YIF1A, YIF1B, YIPF1, YIPF2, YIPF3, YIPF4, YIPF6, YIPF7, YJU2, YJU2B, YKT6, YLPM1, YME1L1, YME1L1P2, YOD1, YPEL1, YPEL2, YPEL3, YPEL3-DT, YPEL4,
YPEL5, YTHDC1, YTHDC2, YTHDF1, YTHDF2, YWHAB, YWHAE, YWHAEP7, YWHAG, YWHAH, YWHAQ, YWHAZ, YY1, YY1AP1, Y_RNA, Z82214.1, Z82244.2, Z83818.2, Z83839.2, Z83851.1, Z93241.1, Z93930.2, Z93930.3, Z94721.1, Z95114.4,
Z97192.1, Z97198.1, Z97205.2, Z97353.2, Z97653.1, Z98752.4, Z99774.1, Z99943.1, ZACN, ZAR1L, ZBBX, ZBED1, ZBED11, ZBED2, ZBED3, ZBED3-AS1, ZBED4, ZBED5, ZBED5-AS1, ZBED6, ZBED8, ZBED8L, ZBP1, ZBTB1, ZBTB10,
ZBTB11, ZBTB11-AS1, ZBTB12, ZBTB14, ZBTB17, ZBTB18, ZBTB20, ZBTB20-AS5, ZBTB21, ZBTB22, ZBTB24, ZBTB25, ZBTB26, ZBTB3, ZBTB32, ZBTB33, ZBTB34, ZBTB35, ZBTB37, ZBTB38, ZBTB4, ZBTB40, ZBTB41, ZBTB42, ZBTB43,
ZBTB44, ZBTB44-DT, ZBTB45, ZBTB47, ZBTB48, ZBTB49, ZBTB5, ZBTB6, ZBTB7B, ZBTB7C, ZBTB8A, ZBTB8B, ZBTB9, ZC2HC1A, ZC2HC1C, ZC3H10, ZC3H11A, ZC3H12A, ZC3H12C, ZC3H12D, ZC3H13, ZC3H14, ZC3H15, ZC3H18, ZC3H3,
ZC3H4, ZC3H6, ZC3H7A, ZC3H7B, ZC3H8, ZC3HAV1, ZC3HC1, ZC4H2, ZCCHC10, ZCCHC14, ZCCHC17, ZCCHC2, ZCCHC24, ZCCHC4, ZCCHC7, ZCCHC8, ZCCHC9, ZCRB1, ZCWPW1, ZCWPW2, ZDBF2, ZDHHC1, ZDHHC11, ZDHHC12, ZDHHC14,
ZDHHC15, ZDHHC16, ZDHHC17, ZDHHC18, ZDHHC19, ZDHHC1P1, ZDHHC20P3, ZDHHC22, ZDHHC24, ZDHHC3, ZDHHC4, ZDHHC5, ZDHHC6, ZDHHC7, ZDHHC8, ZDHHC8BP, ZEB1, ZEB1-AS1, ZEB2, ZEB2-AS1, ZER1, ZFAND1, ZFAND2A, ZFAND2A-DT, ZFAND2B,
ZFAND3, ZFAND3-DT, ZFAND4, ZFAND5, ZFAND6, ZFAS1, ZFAT, ZFC3H1, ZFHX2, ZFHX3, ZFHX4, ZFHX4-AS1, ZFP1, ZFP2, ZFP3, ZFP3-DT, ZFP30, ZFP36, ZFP36L1, ZFP36L2, ZFP37, ZFP41, ZFP42, ZFP57, ZFP62,
ZFP64, ZFP69, ZFP69B, ZFP90, ZFP91, ZFPL1, ZFPM1, ZFPM2, ZFR, ZFR2, ZFTA, ZFTRAF1, ZFX, ZFX-AS1, ZFYVE16, ZFYVE19, ZFYVE21, ZFYVE26, ZFYVE27, ZFYVE28, ZFYVE9, ZG16B, ZGPAT, ZGRF1, ZHX1,
ZHX1-C8orf76, ZHX2, ZHX3, ZIC1, ZIC2, ZIC4, ZIC5, ZIK1, ZIM2-AS1, ZKSCAN1, ZKSCAN2, ZKSCAN2-DT, ZKSCAN3, ZKSCAN4, ZKSCAN7, ZKSCAN8, ZMAT2, ZMAT3, ZMAT4, ZMAT5, ZMIZ1, ZMIZ1-AS1, ZMIZ2, ZMPSTE24, ZMYM1,
ZMYM2, ZMYM3, ZMYM4, ZMYM5, ZMYM6, ZMYND10, ZMYND11, ZMYND12, ZMYND8, ZNF10, ZNF101, ZNF106, ZNF107, ZNF112, ZNF114, ZNF12, ZNF121, ZNF132, ZNF133, ZNF134, ZNF136, ZNF138, ZNF14, ZNF140, ZNF141,
ZNF142, ZNF143, ZNF143-AS1, ZNF146, ZNF148, ZNF154, ZNF155, ZNF16, ZNF165, ZNF169, ZNF17, ZNF174, ZNF175, ZNF18, ZNF181, ZNF184, ZNF185, ZNF189, ZNF19, ZNF195, ZNF2, ZNF20, ZNF202, ZNF205, ZNF207,
ZNF211, ZNF212, ZNF213, ZNF213-AS1, ZNF214, ZNF215, ZNF217, ZNF219, ZNF22-AS1, ZNF221, ZNF222, ZNF223, ZNF224, ZNF225, ZNF225-AS1, ZNF226, ZNF227, ZNF23, ZNF230, ZNF230-DT, ZNF232, ZNF232-AS1, ZNF234, ZNF235, ZNF239,
ZNF24, ZNF248, ZNF25, ZNF25-DT, ZNF250, ZNF251, ZNF252P, ZNF253, ZNF254, ZNF256, ZNF26, ZNF260, ZNF263, ZNF266, ZNF268, ZNF271P, ZNF274, ZNF276, ZNF276-AS1, ZNF277, ZNF28, ZNF280A, ZNF280B, ZNF280C, ZNF280D,
ZNF281, ZNF282, ZNF283, ZNF284, ZNF285, ZNF286A, ZNF286B, ZNF287, ZNF292, ZNF295-AS1, ZNF296, ZNF3, ZNF30, ZNF300, ZNF300P1, ZNF302, ZNF304, ZNF311, ZNF316, ZNF317, ZNF318, ZNF319, ZNF32, ZNF320, ZNF321P,
ZNF322, ZNF324, ZNF324B, ZNF326, ZNF329, ZNF331, ZNF335, ZNF337, ZNF337-AS1, ZNF33A, ZNF33B, ZNF34, ZNF341, ZNF341-AS1, ZNF343, ZNF345, ZNF346, ZNF347, ZNF35, ZNF350, ZNF354A, ZNF354B, ZNF354C, ZNF358, ZNF362,
ZNF365, ZNF366, ZNF367, ZNF37A, ZNF37BP, ZNF383, ZNF384, ZNF385A, ZNF385B, ZNF385C, ZNF385D, ZNF385D-AS2, ZNF391, ZNF394, ZNF395, ZNF396, ZNF397, ZNF398, ZNF407, ZNF407-AS1, ZNF408, ZNF41, ZNF410, ZNF414, ZNF416,
ZNF417, ZNF419, ZNF420, ZNF423, ZNF425, ZNF426, ZNF426-DT, ZNF428, ZNF429, ZNF430, ZNF431, ZNF432, ZNF433, ZNF433-AS1, ZNF436-AS1, ZNF438, ZNF439, ZNF44, ZNF440, ZNF441, ZNF442, ZNF443, ZNF444, ZNF445, ZNF446,
ZNF449, ZNF45, ZNF451, ZNF454, ZNF460, ZNF460-AS1, ZNF461, ZNF467, ZNF468, ZNF470, ZNF470-DT, ZNF473, ZNF474, ZNF475, ZNF48, ZNF484, ZNF485, ZNF487, ZNF490, ZNF491, ZNF496, ZNF497, ZNF501, ZNF503, ZNF503-AS1,
ZNF503-AS2, ZNF506, ZNF507, ZNF510, ZNF511, ZNF512, ZNF512B, ZNF513, ZNF514, ZNF516, ZNF516-DT, ZNF517, ZNF518A, ZNF521, ZNF524, ZNF525, ZNF526, ZNF527, ZNF528, ZNF528-AS1, ZNF529, ZNF529-AS1, ZNF530, ZNF532, ZNF536,
ZNF540, ZNF541, ZNF542P, ZNF543, ZNF544, ZNF546, ZNF547, ZNF548, ZNF549, ZNF550, ZNF551, ZNF552, ZNF554, ZNF555, ZNF557, ZNF558, ZNF559, ZNF559-ZNF177, ZNF561, ZNF561-AS1, ZNF562, ZNF563, ZNF564, ZNF565, ZNF566,
ZNF566-AS1, ZNF567, ZNF568, ZNF569, ZNF56P, ZNF57, ZNF570, ZNF571, ZNF572, ZNF573, ZNF574, ZNF575, ZNF576, ZNF577, ZNF579, ZNF580, ZNF581, ZNF582, ZNF582-DT, ZNF583, ZNF584, ZNF585A, ZNF585B, ZNF586, ZNF587,
ZNF587B, ZNF589, ZNF592, ZNF593, ZNF594, ZNF594-DT, ZNF595, ZNF596, ZNF598, ZNF599, ZNF600, ZNF605, ZNF606, ZNF606-AS1, ZNF608, ZNF609, ZNF610, ZNF611, ZNF613, ZNF614, ZNF615, ZNF619, ZNF620, ZNF621, ZNF622,
ZNF623, ZNF624, ZNF625, ZNF627, ZNF628, ZNF629, ZNF630, ZNF638, ZNF639, ZNF641, ZNF644, ZNF646, ZNF649, ZNF649-AS1, ZNF652, ZNF652-AS1, ZNF653, ZNF654, ZNF664, ZNF667, ZNF667-AS1, ZNF668, ZNF669, ZNF670, ZNF670-ZNF695,
ZNF671, ZNF672, ZNF674, ZNF674-AS1, ZNF675, ZNF677, ZNF680, ZNF681, ZNF682, ZNF684, ZNF687, ZNF687-AS1, ZNF688, ZNF689, ZNF69, ZNF691, ZNF691-DT, ZNF692, ZNF692-DT, ZNF695, ZNF696, ZNF697, ZNF699, ZNF7, ZNF70,
ZNF700, ZNF701, ZNF702P, ZNF703, ZNF704, ZNF705A, ZNF706, ZNF709, ZNF71, ZNF710, ZNF710-AS1, ZNF711, ZNF713, ZNF714, ZNF717, ZNF721, ZNF724, ZNF726, ZNF730, ZNF736, ZNF737, ZNF74, ZNF740, ZNF746, ZNF747,
ZNF747-DT, ZNF749, ZNF750, ZNF75A, ZNF75D, ZNF76, ZNF761, ZNF763, ZNF764, ZNF765, ZNF766, ZNF767P, ZNF768, ZNF770, ZNF771, ZNF772, ZNF774, ZNF775, ZNF776, ZNF778, ZNF778-DT, ZNF780A, ZNF781, ZNF782, ZNF783,
ZNF784, ZNF785, ZNF786, ZNF787, ZNF789, ZNF79, ZNF790, ZNF791, ZNF792, ZNF793, ZNF793-AS1, ZNF799, ZNF8, ZNF8-DT, ZNF8-ERVK3-1, ZNF800, ZNF805, ZNF808, ZNF81, ZNF814, ZNF816, ZNF816-ZNF321P, ZNF821, ZNF823, ZNF827,
ZNF829, ZNF83, ZNF830, ZNF833P, ZNF836, ZNF839, ZNF84, ZNF84-DT, ZNF841, ZNF843, ZNF85, ZNF850, ZNF850-DT, ZNF853, ZNF860, ZNF862, ZNF865, ZNF875, ZNF876P, ZNF878, ZNF879, ZNF888, ZNF891, ZNF892, ZNF91,
ZNF92, ZNF93, ZNFX1, ZNG1E, ZNHIT1, ZNHIT2, ZNHIT3, ZNHIT6, ZNRD2, ZNRF1, ZNRF2, ZNRF3, ZNRF3-AS1, ZP1, ZP2, ZP3, ZPLD1, ZPR1, ZRANB2, ZRANB2-DT, ZRANB3, ZSCAN10, ZSCAN12, ZSCAN16, ZSCAN16-AS1,
ZSCAN18, ZSCAN2, ZSCAN20, ZSCAN21, ZSCAN22, ZSCAN23, ZSCAN25, ZSCAN26, ZSCAN29, ZSCAN30, ZSCAN31, ZSCAN32, ZSCAN4, ZSCAN5A, ZSCAN5A-AS1, ZSCAN9, ZSWIM3, ZSWIM4, ZSWIM6, ZSWIM7, ZSWIM8, ZSWIM9, ZUP1, ZW10, ZWILCH,
ZWINT, ZXDC, ZYG11A, ZYX, ZZEF1, ZZZ3
